avian influenza
Homo sapiens, Alliance of Genome Resources disease annotations

An influenza that results in infection located in respiratory tract of humans, domestic and wild birds, has material basis in Influenza A virus (Alphainfluenzavirus influenzae), which is transmitted by contact with infected poultry. At least five strains of avian influenza A viruses (H5N1, H7N3, H7N2, H7N7 and H9N2) are known to cause human infections. The infection has symptom fever, has symptom cough, has symptom sore throat, has symptom muscle aches, has symptom nausea, has symptom diarrhea, has symptom vomiting, has symptom neurologic changes, has symptom pneumonia, and has symptom acute respiratory distress.

Identifier: DOID:4492
Synonyms: Avian Flu; avian influenzas; bird flu; Fowl Plague; influenza in bird; influenza in birds
Parent terms: is a influenza; is a Bird Diseases
Evidence codes: IDA direct assay; IMP mutant phenotype

Associated genes (3):
- MX1 (MX dynamin like GTPase 1): implicated, IMP PMID:28396461
- ACE2 (angiotensin converting enzyme 2): implicated, IDA PMID:24800825
- PTGS2 (prostaglandin-endoperoxide synthase 2): implicated, IMP PMID:18613795
